Organism: Mus musculus
Source: miEAA, miRTarBase mature

microRNAs (4):
mmu-miR-181a-5p mmu-miR-223-3p mmu-miR-340-5p mmu-miR-7b-5p

microRNA set: Golga1
